# TORC2 signaling

Organism: Xenopus laevis
Source: Gene Ontology annotations
Aspect: biological process
Evidence codes: IEA electronic annotation; ISS sequence or structural similarity

A series of intracellular molecular signals mediated by TORC2; TOR (rapamycin-insensitive companion of TOR) in complex with at least Rictor (regulatory-associated protein of TOR), or orthologs of, and other signaling components.

Genes annotated directly (4):
- mapkap1.L (MAPK associated protein 1 L homeolog): acts upstream of or within, ISS; IEA
- syap1.S (synapse associated protein 1 S homeolog): acts upstream of or within, IEA
- mapkap1.S (MAPK associated protein 1 S homeolog): acts upstream of or within, IEA
- syap1.L (synapse associated protein 1 L homeolog): acts upstream of or within, IEA

Identifier: GO:0038203
Synonyms: TORC2 signal transduction
Parent terms: is a TOR signaling
